Organism: Mus musculus
Source: MSigDB 2026.2.Mm, GO biological process

Members (8):
- Creb1 (cAMP responsive element binding protein 1)
- Igf1 (insulin-like growth factor 1)
- Klf2 (Kruppel-like transcription factor 2 (lung))
- Lta4h (leukotriene A4 hydrolase)
- Ncor2 (nuclear receptor co-repressor 2)
- Nfib (nuclear factor I/B)
- Thra (thyroid hormone receptor alpha)
- Thrb (thyroid hormone receptor beta)

Gene set: GOBP_TYPE_I_PNEUMOCYTE_DIFFERENTIATION
type I pneumocyte differentiation
Exact source: GO:0060509
